Phenotype: denticle row
Species: Drosophila melanogaster
Database: FlyBase phenotype annotations (phenotypic class, or the anatomical structure affected)
Description: Individual row of denticles in a denticle belt.
Identifier: FBbt:01005220
Parent terms: is a cuticular specialization; part of ventral denticle belt
Child terms with annotated genes: denticle row 1 (7); denticle row 2 (7); denticle row 3 (6); denticle row 4 (5); denticle row 5 (4); denticle row 6 (2)

Genes whose perturbation gives this phenotype (5):
- zip (zipper): zip<1> PMID:16890930
- ApepP (Aminopeptidase P): ApepP<EY02585> (late embryonic stage) PMID:27287809; ApepP<MI01970> (late embryonic stage) PMID:27287809
- frtz (fritz): frtz<33> PMID:15654087
- tum (tumbleweed): tum<DH15> PMID:15695356; tum<AR2> PMID:15695356
- fng (fringe): fng<13> PMID:16890930

Further genes annotated to more specific terms (9):
- ci (cubitus interruptus)
- emc (extra macrochaetae)
- hh (hedgehog)
- mid (midline)
- Notum (notum)
- ptc (patched)
- Ser (Serrate)
- tsh (teashirt)
- wg (wingless)
